Organism: Rattus norvegicus
Source: Gene Ontology annotations
Aspect: biological process
Evidence codes: IEA electronic annotation; ISO sequence orthology

Genes annotated directly (1):
- Cyp1a1 (cytochrome P450, family 1, subfamily a, polypeptide 1): involved in, IEA; ISO

Genes annotated directly: involved in, ISO (4):
- Cyp2e1 (cytochrome P450, family 2, subfamily e, polypeptide 1)
- Cyp3a2 (cytochrome P450, family 3, subfamily a, polypeptide 2)
- Cyp3a9 (cytochrome P450, family 3, subfamily a, polypeptide 9)
- Cyp4a1 (cytochrome P450, family 4, subfamily a, polypeptide 1)

GO term: lipid hydroxylation
The covalent attachment of a hydroxyl group to one or more fatty acids in a lipid.
Identifier: GO:0002933
Parent terms: is a lipid modification
